# L-proline biosynthetic process

Organism: Drosophila melanogaster
Source: Gene Ontology annotations
Aspect: biological process
Evidence codes: IBA biological aspect of ancestor; IEA electronic annotation; IMP mutant phenotype; ISS sequence or structural similarity

The chemical reactions and pathways resulting in the formation of L-proline, an L-enantiomer of a chiral, cyclic, nonessential alpha-amino acid found in peptide linkage in proteins.

Genes annotated directly (4):
- P5cr-2 (Pyrroline-5-carboxylate reductase-like 2): involved in, IEA; ISS; IBA
- P5cr (Pyrroline 5-carboyxlate reductase): involved in, IMP PMID:11444018; IEA; IBA
- Oat (Ornithine aminotransferase precursor): involved in, ISS; IEA
- P5CS (Delta[1]-pyrroline-5-carboxylate synthase): involved in, IEA; ISS

Identifier: GO:0055129
Parent terms: is a L-proline metabolic process; is a glutamate family amino acid biosynthetic process
